# negative regulation of chromosome organization

Organism: Rattus norvegicus
Source: Gene Ontology annotations
Aspect: biological process
Evidence codes: ISO sequence orthology

Any process that stops, prevents or reduces the frequency, rate or extent of chromosome organization.

Genes annotated directly (1):
- Setmar (SET and mariner transposase domain methyltransferase): involved in, ISO

Further genes annotated to more specific terms (70):
Ctps1, Xrcc4, Baz1b, Src, Bub1, Tnks, Parp1, Pinx1, Tent4b, Smarca5, Ercc1, Pot1, Zwilch, Slx1b, Acd, Bub1b, Smg6, Hnrnpc, Terf2, Exosc10, Mcrs1, Usp44, Wapl, Zfp207, Rtel1,
Terf1, Rad21, Ttk, Zw10, Ik, Birc5, Ctc1, Slx4, Zwint, Hnrnpa1, Tex14, Plk1, Ep300, Tnks2, Pml, Pif1, Ten1, Trir, Atm, Trip13, Haspin, Dcp2, Tpr, Hnrnpu, Naa10,
Recql4, Klhl22, Fbxo5, Cenpe, Nbn, Spdl1, Tinf2, Mad1l1, Tp53, Atrx, Nat10, Rad50, Khdc3, Apc, Ercc4, Mad2l1, Xrcc1, Stn1, Kntc1, Gnl3l

Identifier: GO:2001251
Synonyms: negative regulation of chromosome organisation
Parent terms: is a negative regulation of organelle organization; is a regulation of chromosome organization
Regulates: negatively regulates chromosome organization
Child terms with annotated genes: negative regulation of telomere maintenance (36); negative regulation of sister chromatid segregation (26); negative regulation of sister chromatid cohesion (6); negative regulation of chromosome condensation (4)
